Abnormality of the hypothalamus-pituitary axis
Homo sapiens, DisGeNET, all sources

UMLS: C4025819
Class: Anatomical Abnormality

Score 0.1 to 0.3 (70):
ANK1, ARL3, BMP4, BRCA1, BRCA2, CTLA4, ERCC4, FANCA, FANCC, FANCD2, FANCE, FANCB, FANCF, FANCG, FOXC1, FOXE3, HBB, HFE, HLA-DPA1, HLA-DPB1, NPHP1, PITX2, POU1F1, PROP1, PRTN3,
RAD51, RAD51C, XRCC2, LHX3, HESX1, CEP104, KIAA0586, MAD2L2, PIBF1, PNPLA6, ZNF423, KATNIP, RPGRIP1L, PTPN22, B9D1, UBE2T, TMEM216, TMEM138, RNF216, AHI1, MKS1, FANCL, RFWD3, FANCI, STEAP3,
INPP5E, CC2D2A, FANCM, TMEM237, CPLANE1, TMEM231, TCTN1, PALB2, CSPP1, TCTN2, CEP290, ARMC9, BRIP1, SLX4, LHX4, TMEM67, CEP41, CEP120, ARL13B, HYLS1
